WDR27
Homo sapiens, miEAA, NPInter mature

microRNAs (44):
hsa-miR-16-1-3p, hsa-miR-218-1-3p, hsa-miR-340-5p, hsa-miR-106a-3p, hsa-miR-4319, hsa-miR-125b-5p, hsa-miR-1271-3p, hsa-miR-557, hsa-miR-519d-3p, hsa-miR-1249-3p, hsa-miR-455-3p, hsa-miR-370-3p, hsa-miR-497-3p, hsa-miR-3064-3p, hsa-miR-296-3p, hsa-miR-21-3p, hsa-miR-526b-3p, hsa-miR-135b-5p, hsa-miR-5590-3p, hsa-miR-1915-3p, hsa-miR-182-3p, hsa-miR-125a-3p, hsa-miR-328-3p, hsa-miR-708-3p, hsa-miR-142-3p,
hsa-miR-2053, hsa-miR-424-5p, hsa-miR-195-3p, hsa-miR-1197, hsa-miR-665, hsa-miR-507, hsa-miR-532-3p, hsa-miR-93-3p, hsa-miR-129-2-3p, hsa-miR-6893-3p, hsa-miR-212-5p, hsa-miR-27b-3p, hsa-miR-503-3p, hsa-miR-184, hsa-miR-380-3p, hsa-miR-15b-5p, hsa-miR-129-5p, hsa-miR-410-3p, hsa-miR-96-5p
